# GO0009306 protein secretion

Organism: Mus musculus
Source: miEAA, miRWalk GO mature

microRNAs (13):
- mmu-miR-124-3p
- mmu-miR-136-5p
- mmu-miR-149-5p
- mmu-miR-15a-5p
- mmu-miR-181a-5p
- mmu-miR-301b-3p
- mmu-miR-324-3p
- mmu-miR-340-5p
- mmu-miR-34b-5p
- mmu-miR-425-5p
- mmu-miR-541-5p
- mmu-miR-7b-5p
- mmu-miR-9-5p
